# chr17 40161933 40193663

Organism: Homo sapiens
Source: miEAA, miRBase Cluster precursor

microRNAs (2):
- hsa-mir-6866
- hsa-mir-6867
